Organism: Homo sapiens
Source: miEAA, GO Annotations indirect mature

microRNAs (283):
hsa-miR-3612, hsa-miR-6870-5p, hsa-miR-4514, hsa-miR-6749-3p, hsa-miR-6832-3p, hsa-miR-519a-3p, hsa-miR-4519, hsa-miR-6513-3p, hsa-miR-505-5p, hsa-miR-7155-3p, hsa-let-7e-5p, hsa-miR-548b-3p, hsa-let-7d-5p, hsa-miR-6808-5p, hsa-miR-6801-5p, hsa-miR-548ay-3p, hsa-miR-6758-5p, hsa-miR-4692, hsa-miR-6505-5p, hsa-miR-4537, hsa-miR-15a-5p, hsa-miR-376b-3p, hsa-miR-4446-5p, hsa-miR-183-5p, hsa-miR-4436a,
hsa-miR-4524b-3p, hsa-miR-371a-5p, hsa-miR-4264, hsa-miR-30a-5p, hsa-miR-6086, hsa-miR-3117-5p, hsa-miR-23b-3p, hsa-miR-6508-3p, hsa-miR-4481, hsa-miR-31-3p, hsa-miR-3934-3p, hsa-miR-211-5p, hsa-miR-8070, hsa-let-7b-5p, hsa-miR-301b-3p, hsa-miR-6773-3p, hsa-miR-3913-5p, hsa-miR-6876-5p, hsa-miR-6785-5p, hsa-miR-4781-3p, hsa-miR-4644, hsa-miR-6715a-3p, hsa-miR-215-3p, hsa-miR-26b-5p, hsa-miR-7110-3p,
hsa-miR-4795-5p, hsa-miR-4435, hsa-miR-6890-5p, hsa-miR-573, hsa-miR-30b-3p, hsa-miR-5006-3p, hsa-miR-2467-3p, hsa-miR-7162-3p, hsa-miR-6833-5p, hsa-miR-376a-3p, hsa-miR-876-5p, hsa-miR-1197, hsa-miR-363-5p, hsa-miR-4640-5p, hsa-miR-4721, hsa-miR-4458, hsa-let-7a-5p, hsa-miR-202-3p, hsa-let-7g-5p, hsa-miR-4755-3p, hsa-miR-4295, hsa-miR-2113, hsa-miR-519b-3p, hsa-miR-4517, hsa-miR-6513-5p,
hsa-miR-3650, hsa-miR-7160-5p, hsa-miR-3156-3p, hsa-miR-665, hsa-miR-1275, hsa-miR-218-5p, hsa-miR-888-5p, hsa-miR-4665-5p, hsa-miR-6131, hsa-miR-5011-5p, hsa-miR-625-5p, hsa-miR-6512-3p, hsa-miR-4680-5p, hsa-miR-4476, hsa-miR-106b-3p, hsa-miR-7158-3p, hsa-miR-6790-3p, hsa-miR-532-3p, hsa-miR-650, hsa-miR-4472, hsa-miR-6833-3p, hsa-miR-6895-3p, hsa-miR-3187-3p, hsa-miR-6788-5p, hsa-miR-548s,
hsa-miR-25-5p, hsa-miR-6083, hsa-miR-6821-3p, hsa-miR-6715b-3p, hsa-miR-940, hsa-miR-3663-5p, hsa-miR-513c-5p, hsa-miR-3150b-3p, hsa-miR-6516-5p, hsa-miR-548as-3p, hsa-miR-423-3p, hsa-miR-6080, hsa-miR-4717-3p, hsa-miR-622, hsa-let-7c-5p, hsa-miR-548t-3p, hsa-miR-4279, hsa-miR-3122, hsa-miR-4499, hsa-miR-149-3p, hsa-miR-324-5p, hsa-miR-6720-5p, hsa-miR-623, hsa-miR-130b-3p, hsa-miR-887-5p,
hsa-miR-4743-3p, hsa-miR-128-3p, hsa-miR-5010-5p, hsa-miR-4478, hsa-miR-3141, hsa-miR-205-3p, hsa-miR-190a-3p, hsa-miR-1910-3p, hsa-miR-3613-3p, hsa-miR-7109-5p, hsa-miR-548at-3p, hsa-miR-377-5p, hsa-miR-3666, hsa-miR-219a-5p, hsa-miR-6078, hsa-miR-5088-3p, hsa-miR-30c-1-3p, hsa-miR-3689b-3p, hsa-miR-4500, hsa-miR-514b-5p, hsa-miR-6736-3p, hsa-miR-4457, hsa-miR-7111-5p, hsa-miR-3689a-3p, hsa-miR-3689c,
hsa-miR-193b-5p, hsa-miR-4701-5p, hsa-miR-8062, hsa-miR-148a-5p, hsa-miR-3616-5p, hsa-miR-6893-5p, hsa-miR-5010-3p, hsa-miR-23c, hsa-miR-4301, hsa-miR-6883-5p, hsa-miR-203b-3p, hsa-miR-744-3p, hsa-miR-185-5p, hsa-miR-8065, hsa-miR-3929, hsa-miR-4726-5p, hsa-miR-4723-5p, hsa-miR-5007-3p, hsa-miR-1296-3p, hsa-miR-4524a-3p, hsa-miR-4446-3p, hsa-miR-6779-5p, hsa-miR-6766-3p, hsa-miR-3138, hsa-miR-455-3p,
hsa-miR-515-5p, hsa-miR-6832-5p, hsa-miR-6845-3p, hsa-miR-4704-5p, hsa-miR-6089, hsa-miR-2117, hsa-miR-106b-5p, hsa-miR-4494, hsa-miR-4784, hsa-miR-6511a-5p, hsa-miR-8056, hsa-miR-4645-5p, hsa-miR-548aa, hsa-miR-23a-3p, hsa-miR-6874-5p, hsa-miR-1827, hsa-miR-4257, hsa-miR-4726-3p, hsa-miR-34a-5p, hsa-miR-4480, hsa-miR-4673, hsa-miR-520d-5p, hsa-miR-4306, hsa-miR-193a-5p, hsa-miR-627-3p,
hsa-miR-378a-5p, hsa-miR-6499-3p, hsa-miR-615-3p, hsa-miR-4768-5p, hsa-miR-6501-5p, hsa-miR-6856-5p, hsa-miR-1178-5p, hsa-miR-4511, hsa-miR-7106-5p, hsa-miR-3691-3p, hsa-miR-4635, hsa-miR-301a-3p, hsa-miR-3681-5p, hsa-miR-1-3p, hsa-miR-6849-5p, hsa-miR-30c-2-3p, hsa-miR-765, hsa-miR-6799-5p, hsa-miR-431-5p, hsa-miR-6780a-5p, hsa-miR-1277-5p, hsa-miR-4530, hsa-miR-3180-5p, hsa-miR-6825-5p, hsa-miR-130a-3p,
hsa-miR-454-3p, hsa-miR-98-5p, hsa-miR-588, hsa-miR-143-5p, hsa-miR-5698, hsa-miR-6873-3p, hsa-miR-649, hsa-miR-6840-3p, hsa-miR-6745, hsa-miR-499b-5p, hsa-miR-6888-3p, hsa-miR-1290, hsa-miR-4755-5p, hsa-let-7f-5p, hsa-miR-204-5p, hsa-miR-3658, hsa-miR-4745-5p, hsa-miR-519c-3p, hsa-miR-1264, hsa-miR-4782-3p, hsa-miR-5000-3p, hsa-miR-6855-5p, hsa-miR-320a-3p, hsa-miR-4752, hsa-miR-4695-5p,
hsa-miR-4447, hsa-miR-513b-5p, hsa-miR-450a-1-3p, hsa-miR-511-5p, hsa-miR-125b-2-3p, hsa-miR-4671-3p, hsa-miR-27a-3p, hsa-miR-1286, hsa-miR-1182, hsa-miR-4423-5p, hsa-miR-4282, hsa-miR-335-3p, hsa-miR-92a-3p, hsa-miR-524-5p, hsa-miR-6817-3p, hsa-miR-130a-5p, hsa-miR-3167, hsa-miR-326, hsa-miR-8076, hsa-miR-338-3p, hsa-miR-4728-5p, hsa-miR-4699-5p, hsa-miR-3136-3p, hsa-miR-7856-5p, hsa-miR-4656,
hsa-let-7i-5p, hsa-miR-1273h-5p, hsa-miR-4525, hsa-miR-548ap-3p, hsa-miR-124-3p, hsa-miR-3170, hsa-miR-4800-5p, hsa-miR-519e-5p

microRNA set: tRNA 5'-leader removal (GO:0001682)
